# retinal hemangioblastoma

Organism: Rattus norvegicus
Source: Rat Genome Database disease ontology annotations
Evidence codes: ISO sequence orthology

Genes annotated directly (2):
- Kmt5a (lysine methyltransferase 5A): ISO from ClinVar PMID:25741868
- Brd4 (bromodomain containing 4): ISO from ClinVar PMID:25741868

Identifier: DOID:5240
Synonyms: Capillary hemangioma of retina; RETINAL CAPILLARY HEMANGIOMA
Parent terms: is a cell type cancer; is a sensory organ benign neoplasm; is a carcinoma; is a retinal cancer; is a hemangioblastoma
